# NANOGNB (NANOG neighbor homeobox)

Organism: Homo sapiens
Source: ChEA3 tissue library, cervix
Content: genes co-expressed with the factor in samples of this tissue

Co-expressed genes (300):
RPS19P1, RP1-140K8.2, RPS7P11, AC012065.5, RP11-347H15.5, RNF175, H3-5, NPM1P22, LRRK2, RPL26P35, RP11-383G10.3, UPK1B, RPL7P47, WAS, CLXN, CFAP206, MTND4P35, ADGRE1, RP5-1174J21.2, RP11-685B14.1, C19orf38, RPL34P31, MYL6P1, RP11-629B11.4, TERF1,
RPL7P51, RPS6P16, HNRNPA1P32, RP11-57C19.2, RP11-941H19.1, NACA4P, BTK, RPL5P1, RPL7P56, RPL19P13, THUMPD2, KRT18P59, RPS10P28, MTCO3P21, GTF2IRD1P1, RNF111, RPL17-C18orf32, CLDN16, SLC13A5, MTCO1P25, RPS4XP11, ADAM3A, GAB3, AP000568.2, CTD-2550O8.7,
CD37, CFAP68, RPL34P6, MORN2, NLRC4, RP11-566K19.12, RP11-62E14.2, RP11-428J1.2, RPL35AP35, CNTD1, IL17F, TTC32, APH1B, RASSF4, PPIAL4F, CTD-2651B20.2, AP1B1P1, RPS23P3, RP11-310A13.2, RP11-112N19.1, RPL35AP19, AP000641.1, HMGB1P29, TERF1P3, RPS17P13,
FLT1, TERF1P1, NRBF2P1, RP11-51L5.2, TERF1P4, RP11-297B17.2, RP11-478B9.2, UBE3AP2, RP11-478H16.1, RP11-696L21.2, RPS3AP35, AC093166.1, RP1-228H13.2, AP000343.1, RP11-235D19.2, RP11-288G3.3, UBA52P3, CHORDC2P, RPL21P12, ARPC3P2, RP11-7G12.1, TRAV27, RP11-781E19.1, RP11-701I24.1, RPL21P133,
ZNF723, RP11-147K6.1, RPS3AP4, RPL9P32, RP11-366M4.1, RPL35AP26, AC013429.4, RP1-313L4.4, FAM120A2P, RP11-757G14.3, RPL21P17, RP11-543B16.1, ASB15, HNRNPCP8, RP11-288E14.2, TLX1, TRGV8, RPL17P25, YWHAZP2, ZNF728, RP11-953B20.2, RP11-333A23.2, RP13-383K5.4, RP11-69M1.3, CRTAM,
RPL7P12, RPL10L, RP11-32B5.1, CTD-2370N5.3, RP11-52B19.1, RPL30P5, RPL5P5, AC013429.5, RP11-120J4.1, HMGB2P1, RPLP1P13, RP11-1109M24.13, ZNF534, RPS8P10, RP11-395C3.1, CYTL1, RP11-864J10.2, RPL31P61, SLC7A13, PCDHB2, RPL8P2, RPL7AP58, MTATP8P1, RP11-983G14.3, NDUFB5P1,
RPL13P2, RP5-1107A17.2, NPM1P12, NPM1P21, AC093107.7, RNASE1, HSPD1P5, RPL19P20, AC068657.2, DYNC1I1, RADIL, RP11-264F23.1, RP3-406A7.3, RHOXF2, RPL37P23, RPL13AP3, RNASEK-C17orf49, ZBTB8OSP2, KLF2P4, TIMM8B, RP11-80I15.1, ODCP, RPS15AP1, CDHR4, SRRM1P3,
RPL21P66, RP11-690D19.1, ATP1B4, RP11-311P8.2, BRDT, CENPCP1, RP11-824M15.3, ARL11, RPS3AP49, ZNF117, MAPK8IP2, TCHP, FRG2B, RP11-597G23.1, COX20P1, RP3-507I15.1, AC007365.4, ZNF613, NALF1, GABRA1, RBP7, RP11-325P15.2, TXNDC17, TRIM63, AF224669.3,
RPS15P5, FTLP3, AC009413.2, GPR26, CDC40, SWSAP1, HLA-DQB1, HMGN2P6, RP5-961K14.2, RP11-567M21.3, TREX2, PBOV1, NDUFB6, ZNF559-ZNF177, AC005752.10, RP4-612B15.2, ACOXL, CASP1P2, SEPTIN7P7, MTCO1P24, DLEU7, PON1, CEP63, ACOT13, ENAM,
RABIF, RPL34P21, TREM2, FOLR3, RP11-729L2.2, KRABD1, SNX29P1, RPL7AP11, RP11-39C10.1, DEGS2, YWHAZP5, SGTB, RP11-163G10.2, WNK3, PAG1, RPL12P16, LAPTM5, SLC67A1-AS, RPL35AP33, AC007969.5, CYP4F62P, RP11-244J10.1, RP1-182O16.1, MTND4P30, HSPD1P1,
FCRL1, RPS7P4, RP11-693N9.2, GTF2IP11, TUBAP2, SLAMF8, MERTK, RPS10P16, CTD-2510F5.6, RPL4P3, AC074117.13, AC013474.4, KLF17, ACOX3, RP11-26H16.1, AIRE, ACKR2, GCSAML, RPL21P71, PRDM7, TPM3P7, RPS20P14, UBA52P7, RP11-745O10.4, FCGR1CP,
SPP1, AC005534.6, P2RY13, MTRNR2L7, TNFRSF17, SLAMF9, LYN, PTPRE, IARS2P1, RPS4XP22, ANKRD12, ADAM29, ESF1, RPS15AP25, IFT46, AC010468.1, RP11-296A18.5, OOEP, HNRNPA1P35, SLC17A8, DENND1C, VENTXP4, PRLHR, LSM5, AC005480.1
